hsa-miR-4713-5p
Homo sapiens, Harmonizome dataset TargetScan Predicted Nonconserved microRNA Targets

Link: http://www.targetscan.org/cgi-bin/targetscan/vert_70/targetscan.cgi?mirg=hsa-miR-4713-5p
Set type: microRNA
Association: target gene-microRNA associations predicted using nonconserved miRNA seed sequences
Measurement: association by computational motif search

Genes (576):
ZNF25, GBE1, RAD51AP1, NAF1, ATP4B, FAM32A, RTKN2, RBMXL2, PERP, PLPP1, CD36, DUOX2, AHI1, SESTD1, FAM111B, NRCAM, FSHB, SORCS3, ZNF582, SLC25A15, COXFA4L3, ATP6V1H, SERPINE1, ARHGEF28, SAXO2,
UBE2J1, SCD5, MTO1, SLC5A10, ZNF711, FAM76A, PIRT, LRRC38, FKTN, RASSF8, DUSP12, ZNF577, ANKRD33B, RPS29, CENPA, ZNF596, IRAK2, LRRC58, LYLDT1, NEK2, MBLAC1, RAB12, MBOAT1, IMPACT, LRRC47,
LDLR, CPD, TARS1, PRICKLE2, TTLL12, PAPPA2, MAMDC2, RNF145, TTI2, RNF141, ACO1, SEMA3A, PRKAR2B, CREB1, RAB32, MRPL36, DAOA, IMPG1, USP8, ITGAX, GINS1, ARFGAP3, GATA3, NR3C1, PRDM7,
DKC1, DNAJB7, PTF1A, WDR31, TRIB1, ZNF322, ENSA, ZNF619, HS2ST1, USH1C, SMNDC1, THAP8, CHRNB3, HOMER1, PLEKHA8, IPO8, GAN, SYNCRIP, MTCH2, TMPRSS11A, KLHL12, DCHS2, ST6GALNAC2, PML, LIMK2,
ZMYND8, ABHD10, HEXIM1, AFF1, CDK13, PIGV, MSRB2, SBSN, ITGB3, MESD, KBTBD3, ADIPOR2, SMDT1, HCN3, CALCR, DTX4, ARPC3, NANOS1, RRM2, CD109, APOLD1, ID4, RFC5, NKPD1, MRPL12,
TBC1D23, IBA57, CSRP3, ZNF317, RAD51, PLAGL1, MLX, TRAPPC4, FAM180B, MGA, CARD8, ZNF700, CLSTN3, ZNF514, LOXL2, FAM3B, SLC30A5, GRK6, PTGR3, RNF135, PABPC4L, RNASEH1, NPHS1, DMP1, RNF122,
SAMD12, CYP4A11, WDR17, AMN1, ZC3H14, PDE4DIP, HOXD1, MXD3, CD86, CNR2, PLXND1, POPDC3, CCDC68, SKP1, FLG2, DIRAS2, APOL4, NCAPG, SUV39H2, KRABD4, MYOM3, DROSHA, FCAMR, R3HDML, THUMPD3,
ANKRD65, NCOA2, ZNF395, FRAT2, MISP, EGF, KDF1, CDK9, PPP1R14D, TLR7, CYYR1, NPY4R, TMEM81, SLC39A7, ANKRD12, FHAD1, SOX3, ALG6, EREG, CNOT7, CMKLR1, ARRDC2, ADORA2A, RAB6C, TNIP1,
FXYD3, FN3KRP, CALHM5, BORA, CHST5, NOLC1, STAT1, GREB1, LRP5, IL7, TMEM50A, SPATA3, DIPK2B, SLC25A13, ABT1, RFNG, PDPR, FANCC, ZC3HAV1, C19orf12, APOBEC3C, APOBEC3F, MYPN, TRIM9, RGS3,
NCR1, STAR, TCEA3, SYNPO2L, ZNF215, TRIM11, TENT5C, SPOPL, VTA1, REEP5, PPP1R1A, SOWAHC, VEZF1, SPTLC1, PEG10, C1orf198, ZNF322P1, GABRA4, TMEM132C, HEY2, C12orf43, LINC01587, LYVE1, SMC3, HLCS,
ANKS6, TCFL5, NELL2, PAK1, HTR7, ANKRD34A, MAPDA, RNF139, ZNF680, ABCG8, RTP1, CACNG8, ZKSCAN3, EVI2B, SAE1, MGAT1, STOX1, SNX18, LCE2B, ALDH3A1, OSBP2, CAST, SLC6A20, ZNF182, CXCR2,
TMPPE, DIO2, OLIG2, C5orf58, DCAF6, PPP1R3A, USP13, ZGLP1, HCN4, DRP2, BPHL, CBY1, RP9, SNX33, OXTR, BASP1, NR2C2AP, GASK1A, PLA2G2D, SMAP2, POLE3, DUSP5, RCBTB2, SLC25A44, CAMKK2,
PPFIA2, LNPK, SLC8B1, DEDD, GABRD, DEFB132, SNRPD3, ARHGAP24, PKLR, PRSS45P, SNAP23, EDEM1, LRFN2, UBR2, ZSWIM6, TMSB4Y, KLHL30, POF1B, ZFHX2, ARHGEF40, MRPS27, MLPH, TEK, MUC13, SLC35B4,
ERN2, BEND4, DDX3Y, PHF19, STAC2, USP49, GARIN1B, CLEC2D, ZNF566, AZIN1, ZMYM2, PLXNA1, LTN1, SUMF2, ADCY2, KCNE4, ANKRD36B, GALNT6, GALNT1, LARP7, RNF4, BAK1, VAPA, KLHL11, MEGF9,
USP24, IPO5, ARIH2, ISLR, ST7L, TUBGCP3, KIF13A, TGDS, XRCC2, PCSK1, IER2, KAZN, FOXD3, CCDC88C, SHC4, PEX7, GTF2E2, CYP4X1, PTCHD4, PTPRN2, C22orf46P, SLC12A5, NKX2-4, LRFN1, TMCC2,
MESP2, RAB6A, TSPAN11, ZNF707, ZMAT1, PTAR1, RBBP8NL, ZDHHC18, TIMM13, TSHZ2, GABRA3, TNS1, BIRC5, HES2, DHX32, GRIN2B, KCNE3, GALNT10, MDM4, PSMC1, C10orf95, EIF2S2, PLP2, HSP90B1, ALG13,
EIF5, TRPC6, RUNDC3B, ZNF568, DDN, PPP1R3B, TNFRSF1B, USP5, TRIM66, COMMD10, NLRP7, ESRP2, ZNF48, PLA2G6, PARD3B, SNX7, NQO1, GYPC, NRIP3, NTRK2, CTXN1, CD44, CTH, PRH2, GPR68,
TNRC6C, NEUROD6, GOLPH3L, ZNF732, RORB, SLC46A2, NSG2, NECTIN4, DZIP3, ITIH6, PPP2R2A, TMEM94, PIK3R1, SLITRK2, ZNF490, WNT16, SLC49A4, MAGI1, NABP1, SENP2, RASA4, USP43, SYNGR1, CNTLN, RPRML,
ACACB, PTK6, RECQL5, BLOC1S6, GTF2IRD2, MOB3B, GLIS2, APOBEC3D, MAML3, PSTPIP2, CEP57, SLC16A12, TTF2, PWWP2A, CD84, ZNF829, MCFD2, CELF1, SCIN, PSMA2, NET1, ANK1, CEP20, AADACL3, ENPP1,
HECTD1, GOLGA7, SLC6A3, FAM3C, MPZL1, FEZ2, GCM2, GTF2IRD2B, DTX3L, GAA, SAYSD1, EPS8L1, SGSH, PROP1, DNAJB5, ZNF621, EVA1A, ARMC10, RNF222, RBM48, FBXO31, DEGS1, MAFG, TP53, CALML4,
MAP3K14, ZNF480, ZNF805, DISC1, SPR, ALKBH4, CDKN2B, EXD2, LIMD1, SLC38A2, NLN, SPTLC3, PLD6, EPHA6, OR52B4, SPATA2, RAB11A, RASIP1, ELMOD2, SYS1, SEPTIN8, OAS2, ODF2L, LRRC27, FNDC5,
MTHFD2, PDGFC, AIFM2, ZFP30, CHCHD7, TRIL, FCRL2, PTPRO, DMRTB1, RCAN1, NWD1, CACUL1, ZNF768, STMN1, JADE3, METTL14, CYTH1, SSH1, EYA4, SCRN3, LTBP2, WDR36, ADORA1, ULK2, SLC7A6OS,
CERS5, CHRM1, CELSR1, NBPF3, H1-0, SLC8A1, FZD8, RERGL, UAP1L1, BBS5, NUBPL, SP5, WDR11, PPIP5K2, SLC41A1, SOCS7, ADPRH, VIPR2, GPR107, FOXP4, HYCC1, MUC4, GIMAP6, MMP13, CXCL14,
PKP1
